Relations of Homo sapiens CATSPER2 in curated interaction databases, through Pathway Commons

CATSPER2 interacts with CACNA1I (IntAct) [PMID 16740636]; RCAN1 (BioGRID) [PMID 33961781].